Organism: Mus musculus
Source: CellMarker 2.0
Tissue: Adipose tissue
Condition: normal

Marker genes (3):
- P2rx5 (purinergic receptor P2X, ligand-gated ion channel, 5): experiment (PMID 25080478)
- Slc36a2 (solute carrier family 36 (proton/amino acid symporter), member 2): experiment (PMID 25080478)
- Slc7a10 (solute carrier family 7 (cationic amino acid transporter, y+ system), member 10): reported as Asc-1; experiment (PMID 25080478)

Cell type: Beige fat cell, Adipose tissue
Cell Ontology: CL:0001070
Papers: ASC-1, PAT2, and P2RX5 are cell surface markers for white, beige, and brown adipocytes. Science translational medicine 2014 (PMID 25080478)
